# Seh1-associated complex

Organism: Macaca mulatta
Source: Gene Ontology annotations
Aspect: cellular component
Evidence codes: IBA biological aspect of ancestor; IEA electronic annotation

A GTPase-activating protein (GAP) complex that regulates TORC1 signaling by interacting with the Rag GTPase. In S. cerevisiae the complex contains Seh1p, Sec13p, Npr2p, Npr3p, Iml1p, Mtc5p, Rtc1p, and Sea4p.

Genes annotated directly (1):
- WDR59 (WD repeat domain 59): part of, IEA; IBA

Further genes annotated to more specific terms (12):
- CASTOR2 (cytosolic arginine sensor for mTORC1 subunit 2)
- MIOS (meiosis regulator for oocyte development)
- NPRL2 (NPR2 like, GATOR1 complex subunit)
- NPRL3 (NPR3 like, GATOR1 complex subunit)
- RRAGA (Ras related GTP binding A)
- SEC13 (SEC13 homolog, nuclear pore and COPII coat complex component)
- SESN1 (sestrin 1)
- SESN2 (sestrin 2)
- SESN3 (sestrin 3)
- SZT2 (SZT2 subunit of KICSTOR complex)
- WDR24 (WD repeat domain 24)
- YWHAH (tyrosine 3-monooxygenase/tryptophan 5-monooxygenase activation protein eta)

Identifier: GO:0035859
Synonyms: GATOR complex; SEA complex
Parent terms: is a protein-containing complex
Child terms with annotated genes: GATOR2 complex (9); GATOR1 complex (5)
